# glycylpeptide N-tetradecanoyltransferase activity

Organism: Aspergillus nidulans FGSC A4
Source: Gene Ontology annotations
Aspect: molecular function
Evidence codes: IBA biological aspect of ancestor; IEA electronic annotation; IMP mutant phenotype

Catalysis of the reaction: tetradecanoyl-CoA + glycyl-peptide = CoA + N-tetradecanoylglycyl-peptide.

Genes annotated directly (1):
- swoF: enables, IMP PMID:12455958; IBA; IEA

Identifier: GO:0004379
Synonyms: N-myristoyltransferase activity
Parent terms: is a myristoyltransferase activity
